torso signaling pathway (GO:0008293)
Drosophila melanogaster, FlyEnrichr library GO Biological Process GeneRIF Predicted zscore

Set type: genes predicted for the term from their co-expression with genes already linked to it

Genes (42):
del, Cenp-C, Marcal1, aurA, krimp, Cul1, CycA, msl-1, feo, Grip71, Mps1, yem, stc, Topors, Rox8, gwl, CycD, gammaTub37C, mu2, lok, Girdin, Larp7, phr6-4, Gem3, Ptp61F,
elg1, POSH, MAN1, Ada2b, Rtf1, mus101, spd-2, Mcm10, nopo, ana2, nito, Bub1, rig, dup, dco, Ranbp21, Blm
